# GAGGGAA

Organism: Mus musculus
Source: miEAA, miRBase Seed family mature

microRNAs (1):
- mmu-miR-7041-5p
